Organism: Mus musculus
Source: miEAA, GO Annotations indirect mature

microRNAs (29):
- mmu-miR-151-5p
- mmu-miR-1927
- mmu-miR-1933-3p
- mmu-miR-202-5p
- mmu-miR-21a-5p
- mmu-miR-23a-3p
- mmu-miR-24-3p
- mmu-miR-27a-3p
- mmu-miR-29b-3p
- mmu-miR-3066-5p
- mmu-miR-329-3p
- mmu-miR-338-3p
- mmu-miR-342-3p
- mmu-miR-344f-3p
- mmu-miR-3473c
- mmu-miR-362-3p
- mmu-miR-377-3p
- mmu-miR-384-3p
- mmu-miR-434-3p
- mmu-miR-453
- mmu-miR-466f-3p
- mmu-miR-466i-3p
- mmu-miR-466m-3p
- mmu-miR-466o-3p
- mmu-miR-467a-5p
- mmu-miR-505-5p
- mmu-miR-590-5p
- mmu-miR-7a-5p
- mmu-miR-7b-5p

microRNA set: protein insertion into mitochondrial membrane involved in apoptotic signaling pathway (GO:0001844)
